Organism: Mus musculus
Source: miEAA, GO Annotations indirect mature

microRNAs (3):
- mmu-miR-20a-5p
- mmu-miR-106b-5p
- mmu-miR-17-5p

microRNA set: BMP signaling pathway involved in renal system segmentation (GO:0061151)
